establishment or maintenance of bipolar cell polarity
Saccharomyces cerevisiae S288C, Gene Ontology annotations

Any cellular process that results in the specification, formation or maintenance of a bipolar intracellular organization or cell growth patterns.

Identifier: GO:0061245
Parent terms: is a establishment or maintenance of cell polarity
Aspect: biological process
Evidence codes: IBA biological aspect of ancestor

Genes annotated directly (3):
- KEL2 (Kel2p): involved in, IBA
- RAX2 (Rax2p): involved in, IBA
- KEL1 (Kel1p): involved in, IBA
